# GO0005262 calcium channel activity

Organism: Homo sapiens
Source: miEAA, miRWalk GO mature

microRNAs (37):
hsa-miR-155-5p hsa-miR-21-5p hsa-miR-221-3p hsa-miR-125a-5p hsa-miR-29b-2-5p hsa-miR-615-3p hsa-miR-335-5p hsa-miR-148b-3p hsa-miR-16-5p hsa-miR-9-5p hsa-miR-92a-3p hsa-miR-23a-3p hsa-miR-98-5p hsa-miR-192-5p hsa-miR-19a-3p hsa-miR-7-5p hsa-miR-183-5p hsa-miR-130b-3p hsa-miR-124-3p hsa-miR-26b-5p hsa-let-7e-5p hsa-miR-106b-5p hsa-miR-100-5p hsa-miR-562 hsa-miR-10a-5p
hsa-miR-375-3p hsa-let-7c-5p hsa-miR-215-5p hsa-miR-1-3p hsa-miR-19b-3p hsa-miR-17-5p hsa-miR-484 hsa-miR-25-3p hsa-miR-423-3p hsa-miR-218-5p hsa-miR-196a-5p hsa-miR-125b-5p
